Organism: Saccharomyces cerevisiae S288C
Source: Saccharomyces Genome Database phenotype annotations

Genes whose perturbation gives this phenotype (6):
- ELO2 (fatty acid elongase ELO2): null, classical genetics PMID:11468289
- RSB1 (phospholipid-translocating ATPase RSB1): null, classical genetics PMID:16407254
- TRP1 (phosphoribosylanthranilate isomerase TRP1): null, classical genetics, YPD | normal (30°C) PMID:31944552; null, classical genetics, increased phytosphingosine sensitivity; suppressed by overexpression of RSB1 PMID:39104838
- DPL1 (sphinganine-1-phosphate aldolase DPL1): null, classical genetics PMID:9334171; null, classical genetics PMID:16141212; null, classical genetics, increased phytosphingosine sensitivity; suppressed by overexpression of RSB1 PMID:39104838
- VPS53 (Vps53p): null, classical genetics PMID:26357016
- VPS54 (Vps54p): null, classical genetics PMID:26357016

Phenotype: resistance to chemicals: decreased (phytosphingosine)
Parent terms: is a resistance to chemicals: decreased
